Organism: Homo sapiens
Source: Gene Ontology annotations
Aspect: biological process
Evidence codes: ISS sequence or structural similarity

Genes annotated directly (1):
- FCMR (Fc mu receptor): involved in, ISS

Further genes annotated to more specific terms (3):
FCGRT, PIGR, RAB17

GO term: immunoglobulin transcytosis in epithelial cells
The process of transporting immunoglobulin, via transcytosis, from one side of an epithelial cell to the other.
Identifier: GO:0002414
Parent terms: is a transcytosis
Child terms with annotated genes: immunoglobulin transcytosis in epithelial cells mediated by polymeric immunoglobulin receptor (2); IgG immunoglobulin transcytosis in epithelial cells mediated by FcRn immunoglobulin receptor (1)
